Organism: Drosophila melanogaster
Source: FlyEnrichr library GO Biological Process GeneRIF
Set type: genes linked to the term through PubMed papers that mention both

Genes (13):
- 192347
- Chd1 (Chromodomain-helicase-DNA-binding protein 1)
- CTCF (CTCF)
- pea (peanuts)
- Df31 (Decondensation factor 31)
- Hira (hira)
- SuUR (Suppressor of Under-Replication)
- Chro (Chromator)
- dhd (deadhead)
- Mi-2 (Mi-2)
- CycB3 (Cyclin B3)
- 43941
- His2Av (Histone H2A variant)

Set: chromosome decondensation (GO:0051312)
